Gene set: BODY FAT DISTRIBUTION (TRUNK FAT RATIO)
Species: Homo sapiens
Database: Enrichr library GWAS Catalog 2025
Set type: genes mapped to variants associated with a trait
Resource: https://www.ebi.ac.uk/gwas

Genes (219):
NUPR1, ATP2A1, AOAH, MFAP2, SLC39A13, SMAD3, SPDEF, MMP24, CCDC91, HAPLN3, PKLR, HNRNPK, CENPO, PYGO2, THBS3, OTUD7B, NDUFS3, ZBTB7B, ESR1, ASIC1, DOCK3, DNAJC27, ZBTB38, TSSK6, CKS1B,
ILRUN, EFNA1, PCSK5, WNT2B, DCAF16, H4C4, CDK6, FTO, H4C6, KLHL40, KHDC4, RASA2, NUDT3, PBXIP1, SLC25A37, CILP2, PACSIN1, IL27, EFEMP1, UBQLN4, PTPMT1, CAPZA1, ADAMTS17, ARIH2, NSD1,
DALRD3, YY1AP1, TUFM, H2BC5, SULT1A2, RABEP2, PPP1R3B, H3C6, MSTO1, TM6SF2, TBC1D10C, ADCY3, DIP2B, EFR3B, WDR6, LOXL1, SAV1, SSR2, EFNA4, SGF29, KDM2A, EIF1AD, SOCS5, H3C8, CPZ,
RAPSN, BOLL, MUC1, THBS2, QRICH1, PSMC3, RAB24, PLCL1, CATSPER1, KRTCAP2, H4C7, GPD1, CLCF1, ST7L, DAP3, GSDMC, PBRM1, NCAPG, LIN28B, SHC1, OS9, SH2B1, COX14, RXFP4, FGFR4,
SYT11, ADAMTS2, NDUFA13, VCAN, RPS10, SNRPC, RALGPS1, DCST2, H2AC8, HCN3, CERS5, ZNF652, ATP13A2, ANKRD13D, H3C7, SMARCD1, SACK1C, ADAMTS10, LAMTOR2, GDF5, RAD9A, ASH1L, ZNF678, PACS1, CLN3,
KIF1B, SSH3, SCAMP3, H1-3, TSGA10IP, SH3GL3, PRELID1, RFTN2, GNA12, DYM, ATL1, LARP4, P4HTM, H3C4, TSEN15, MARS2, ENTREP3, RBM6, MOV10, ADAMTSL3, MTMR11, KNTC1, OSBPL7, DPM3, FDPS,
DCST1, ARHGEF2, TRIM46, APOBR, RIT1, GRK2, EFNA3, ATXN2L, ACAN, AMZ1, ADAM15, SULT1A1, UQCC1, MYO1F, PLCE1, IMPDH2, RUSC1, C1QTNF4, CD19, SLC50A1, LIMA1, ZNF354C, PITPNM2, ATF1, FLAD1,
ID4, SUGP1, MAP4K5, LCORL, CST6, ITGB8, PMVK, RMI1, H2AC7, H2BC9, H4C5, BANF1, EIF6, MAU2, POLD4, GAL3ST3, SLC12A2, KBTBD4, ADGRG6, ADAMTS14, JAZF1, SF3B2, NDUFAF3, CLK2, CABLES1,
TGFB2, UBTF, CREB3L2, H4C8, B4GALNT3, MTX1, SART1, PPP1CA, XKR6, GATAD2A, NCOA1, CELF1, BLTP3A, HHIP, SF3B4, ANGPTL2, LENEP, GON4L, BNC2
